# L-proline biosynthesis

Organism: Homo sapiens
Source: Biocyc, Enrichment Map gene sets

Genes (3):
ALDH18A1, PYCR1, PYCR2

Identifier: PROSYN-PWY
